Organism: Danio rerio
Source: Alliance of Genome Resources disease annotations
Evidence codes: IEA electronic annotation

Associated genes (1):
- c2cd3 (C2 domain containing 3 centriole elongation regulator): implicated via orthology, IEA based on C2CD3 (Hsa)

Disease: orofaciodigital syndrome XIV
An orofaciodigital syndrome that is characterized by severe microcephaly, trigonocephaly, severe intellectual disability and micropenis, in addition to oral, facial and digital malformations (gingival frenulae, lingual hamartomas, cleft/lobulated tongue, cleft palate, telecanthus, up-slanting palpebral fissures, microretrognathia, postaxial polydactyly of hands and duplication of hallux) that has material basis in homozygous or compound heterozygous mutation in the C2CD3 gene on chromosome 11q13.
Identifier: DOID:0060958
Synonyms: C2CD3-RELATED CONDITION; C2CD3-RELATED DISORDERS; OFD14; orofaciodigital syndrome 14; OROFACIODIGITAL SYNDROME TYPE 14
Parent terms: is a autosomal recessive disease; is a orofaciodigital syndrome
